negative regulation of microglial cell migration
Gallus gallus, Gene Ontology annotations

Any process that stops, prevents or reduces the frequency, rate or extent of microglial cell migration.

Identifier: GO:1904140
Synonyms: down regulation of microglial cell migration; down-regulation of microglial cell migration; downregulation of microglial cell migration
Parent terms: is a negative regulation of glial cell migration; is a regulation of microglial cell migration; is a negative regulation of macrophage migration
Regulates: negatively regulates microglial cell migration
Aspect: biological process
Evidence codes: IEA electronic annotation

Genes annotated directly (1):
- STAP1 (signal transducing adaptor family member 1): involved in, IEA
